Cell type: Ependymal, Hippocampus
Species: Homo sapiens
Database: ScType database
Tissue: Hippocampus

Expressed markers (16):
- RIIAD1 (regulatory subunit of type II PKA R-subunit domain containing 1)
- TMEM212 (transmembrane protein 212)
- SNTN (sentan, cilia apical structure protein)
- SPAG17 (sperm associated antigen 17)
- CCDC146 (coiled-coil domain containing 146)
- SPEF2 (sperm flagellar and cilia associated 2)
- SPA17 (sperm autoantigenic protein 17)
- AK7 (adenylate kinase 7)
- MEIG1 (meiosis/spermiogenesis associated 1)
- DRC12 (dynein regulatory complex subunit 12 homolog)
- MLF1 (myeloid leukemia factor 1)
- DYNLRB2 (dynein light chain roadblock-type 2)
- FOXJ1 (forkhead box J1)
- KRT15 (keratin 15)
- ENKUR (enkurin, TRPC channel interacting protein)
- CFAP126 (cilia and flagella associated protein 126)
